# Golgi localization

Organism: Canis lupus familiaris
Source: Gene Ontology annotations
Aspect: biological process
Evidence codes: IEA electronic annotation

Any process in which the Golgi is transported to, and/or maintained in, a specific location within the cell.

Genes annotated directly: involved in, IEA (4):
- ARCN1 (archain 1)
- HOOK3 (hook microtubule tethering protein 3)
- ARHGAP21 (Rho GTPase activating protein 21)
- STK25 (serine/threonine kinase 25)

Further genes annotated to more specific terms (5):
- NHERF1 (NHERF family PDZ scaffold protein 1)
- PDCD10 (programmed cell death 10)
- RIPOR1 (RHO family interacting cell polarization regulator 1)
- TBCCD1 (TBCC domain containing 1)
- UVRAG (UV radiation resistance associated)

Identifier: GO:0051645
Synonyms: establishment and maintenance of Golgi localization; Golgi apparatus localization; Golgi body localization; Golgi localisation
Parent terms: is a organelle localization
Child terms with annotated genes: establishment of Golgi localization (5); maintenance of Golgi location (3)
